Organism: Homo sapiens
Source: ChEA3 tissue library, fibroblast
Content: genes co-expressed with the factor in samples of this tissue

Co-expressed genes (300):
CHST4, ESRP1, LIN28B, GABRB3, LRRN1, VRTN, NALF2, VANGL2, NKAIN1, PROKR1, CBX2, DENND1C, CCDC88C, AIF1L, JPH1, F11R, ADD2, MAL2, FGFR2, EPCAM, PROM1, IGF2BP1, TRIM24, SALL4, CRIPTO,
CHD7, SALL2, ZIC2, TTC9, LIN28A, CNTNAP2, CLDN6, ACVR2B, ENTREP2, TRIM71, CECR2, GLDC, PTPRZ1, MEX3A, SLC7A3, JARID2, CGNL1, HCN4, UGT3A2, MYO3A, MYCN, GALNT17, DSG2, PHC1, FBN3,
AC018641.7, SYT6, OTX2, CXADR, TMEM125, GPC4, IQGAP2, PHF21B, CD24, CACNA1B, DGKK, HOOK1, HTR3A, KCNK5, CAMKV, CACNA2D2, CAMSAP3, L1TD1, SORL1, DSC2, ZIC3, ENTREP1, SEPHS1, KDF1, GRID2,
KCNQ2, VWDE, NR6A1, RCOR2, COBL, SBK1, SINHCAF, PCDH1, CELSR3, STK26, SPTBN2, TDRP, GRIK5, VN1R51P, N4BP3, JPH3, RCC2, AFDN, LSR, MAP7, USP44, CGN, STRBP, WNK2, BEND4,
B4GALNT3, EPHX3, SYT9, FGFBP3, GALNT8, TET1, CNMD, EPHA1, UGT8, FNBP1L, TC2N, IGLON5, CDH1, NASP, IGDCC3, PODXL, CCDC177, LAPTM4B, LRATD2, KIF21B, AP1M2, C13orf42, PRSS8, SMARCC1, COL9A3,
CACNG5, RNF44, TUNAR, YBX2, ADGRV1, SPINT1, FXYD6, PRSS45P, UNC13A, ALPL, COL26A1, RIMS4, FAM169A, ARID3B, PNMA3, TUBB2B, WNK3, HSD11B2, TMEM121B, PIK3R5, ZFP42, RBM47, MAPK4, PLPPR3, SLC16A1,
ITLN2, IL17RD, DUSP16, NLGN4X, PDZD4, ARHGEF16, KLHL23, SMPDL3B, PRKCQ, SLC2A3, IGSF9B, GABRP, ALPK3, LARGE2, FGFR4, PRDM14, CLDN7, TERF1, GUCY2C, XKR7, PRSS50, RP5-862P8.2, LINGO1, PTPRD, IGSF21,
HTR7, SLC16A9, INPP5F, CTSV, FZD3, KIF26A, IGF2BP3, P2RY1, CBLC, KDM1A, SEMA4D, PDE7A, NLN, SEMA6A, CDH3, PROK2, MBTD1, PLEKHG4B, SNRPN, NECTIN1, LCK, RAB11FIP4, TEX15, TMEM151B, GPR139,
PIM2, ZSCAN10, BCL9, AASS, KDR, GLT1D1, ANOS1, SCG3, GPRIN2, FAM184A, PLA2G3, NUP210, KCNH8, NBEAL2, RBPMS2, TMEFF1, NMRK2, PLCH1, TBX22, SALL3, FRAS1, NUDT10, CRIP3, BEND3, CALB1,
PREX2, ST6GAL1, CKMT1A, LRRC8B, TDRD5, PALD1, KDM6A, KLHDC7A, EPB41, GRIP1, SEMA5B, RAB17, TENT5B, SYT2, PRKX, GABRQ, WSCD1, NELL2, CYP2S1, HMGB3, PPP1R16B, ARHGAP4, PROKR2, POU2F1, POLR3G,
CDS1, FRAT2, SOX13, NXPH2, RIMS3, GCNT2, VASH2, HIC2, CKMT1B, MUC3A, IGSF9, GPR27, HAS3, NKX1-2, LHFPL4, AQP4, TNFRSF8, ZDHHC22, GPR19, EDA, ANO9, SCGB3A2, FZD5, LLGL2, RP11-547M24.1,
ADRA2B, FREM2, ADCY2, GRB7, PAICS, EPB41L4B, MMP15, PPM1H, GPC3, NMU, ADAM22, ESRP2, FHDC1, PLEKHH1, RP11-255H23.2, GRIK3, TAFA4, USP9X, RP11-78F17.3, GAL3ST3, MAP3K9, ROR1, TMC6, PRR36, CDK18

Transcription factor: CUX2 (cut like homeobox 2)
